Rbm25
Mus musculus, miEAA, NPInter mature

microRNAs (10):
mmu-miR-129-2-3p, mmu-miR-145a-3p, mmu-miR-1903, mmu-miR-1946b, mmu-miR-214-3p, mmu-miR-339-3p, mmu-miR-361-5p, mmu-miR-466g, mmu-miR-511-5p, mmu-miR-802-5p
